Phenotype: Abnormal blood gas level
Species: Homo sapiens
Database: Human Phenotype Ontology gene annotations
Description: An abnormality of the partial pressure of oxygen or carbon dioxide in the arterial blood.
Identifier: HP:0012415
Parent terms: is a Abnormal respiratory system physiology
Child terms with annotated genes: Abnormal blood carbon dioxide level (16); Abnormal blood oxygen level (55)

Genes with this phenotype in their diseases (1):
- SMPD1 (sphingomyelin phosphodiesterase 1): Chronic visceral acid sphingomyelinase deficiency (ORPHA:77293, frequent)

Further genes annotated to more specific terms (61):
NKX2-1, DMRT2, SFTPC, EIF2AK4, MARS1, ITGA7, RHAG, CSF2RB, AHDC1, TPM2, RTEL1, RHCE, IRF4, FGFR3, RHD, TPM3, BTNL2, TERC, DSP, PARN, STAC3, SLC35A1, SELENON, ACTA1, SOX9,
PHOX2B, SLC34A2, ABCA3, MAP3K20, DPP9, CSF2RA, CNOT1, FBN1, CACNA1S, MUC5B, SFTPA2, CD40LG, STN1, RYR1, ZFPM2, NDUFS8, HACD1, MYH7, PTRH2, IFT140, ENG, MYL2, SOX17, SFTPB, TERT,
LRP12, SEL1L, FAM13A, ATP11A, FDXR, LONP1, GATA6, HLA-DRB1, HBB, SFTPA1, DST
